Organism: Rattus norvegicus
Source: miEAA, miRWalk GO mature

microRNAs (5):
- rno-let-7a-5p
- rno-miR-494-3p
- rno-let-7e
- rno-let-7e-5p
- rno-let-7d-5p

microRNA set: GO0034101 erythrocyte homeostasis
